Organism: Homo sapiens
Source: Rat Genome Database disease ontology annotations
Evidence codes: IAGP association of genotype and phenotype; IDA direct assay; IEP expression pattern; IMP mutant phenotype; ISO sequence orthology

Genes annotated directly (101):
- ACKR1 (atypical chemokine receptor 1 (Duffy blood group)): IEP PMID:11012889
- ACVR2B (activin A receptor type 2B): treatment, IMP PMID:27732750
- APOA1 (apolipoprotein A1): IEP PMID:21730889
- ARRB1 (arrestin beta 1): ISO PMID:21193245
- ARRB2 (arrestin beta 2): ISO PMID:21193245
- BAD (BCL2 associated agonist of cell death): treatment, ISO PMID:31828147
- BAG6 (BAG cochaperone 6): susceptibility, IAGP PMID:25111513
- BAX (BCL2 associated X, apoptosis regulator): treatment, ISO PMID:31828147
- BCL2 (BCL2 apoptosis regulator): treatment, ISO PMID:31828147
- CASP3 (caspase 3): treatment, ISO PMID:31828147
- CCL2 (C-C motif chemokine ligand 2): ISO PMID:14662900 | susceptibility, IAGP PMID:12239249
- CCL3 (C-C motif chemokine ligand 3): IEP PMID:20688906
- CCR2 (C-C motif chemokine receptor 2): ISO PMID:14662900
- CCR5 (C-C motif chemokine receptor 5): IEP PMID:11012889; ISO PMID:23498802 | treatment, ISO PMID:23446583
- CD274 (CD274 molecule): ISO PMID:14662900
- CD4 (CD4 molecule): ISO PMID:1704648 | treatment, ISO PMID:11081762
- CD40 (CD40 molecule): disease progression, IEP PMID:15221125 | treatment, IMP PMID:14698004; ISO PMID:21472009
- CD40LG (CD40 ligand): IEP PMID:10949194; IEP PMID:22948742 | treatment, ISO PMID:15016184; ISO PMID:15808676
- CHRNA3 (cholinergic receptor nicotinic alpha 3 subunit): ISO PMID:25121092
- CHRNB4 (cholinergic receptor nicotinic beta 4 subunit): ISO PMID:25121092
- COL1A2 (collagen type I alpha 2 chain): IEP PMID:20150539
- COL3A1 (collagen type III alpha 1 chain): IEP PMID:20150539
- CSF1 (colony stimulating factor 1): IEP PMID:19196448; ISO PMID:11981428
- CSF1R (colony stimulating factor 1 receptor): ISO PMID:24056626
- CSF3 (colony stimulating factor 3): treatment, IEP PMID:18589159
- CTLA4 (cytotoxic T-lymphocyte associated protein 4): IAGP PMID:22418270; IMP PMID:14551031; ISO PMID:12096784; 1 more | susceptibility, IAGP PMID:20940051
- CXCL10 (C-X-C motif chemokine ligand 10): severity, IEP PMID:28245475
- CXCR1 (C-X-C motif chemokine receptor 1): IAGP PMID:21452410
- CXCR2 (C-X-C motif chemokine receptor 2): ISO PMID:15840022; ISO PMID:22882432
- DHODH (dihydroorotate dehydrogenase (quinone)): treatment, ISO PMID:8443191
- ECE1 (endothelin converting enzyme 1): ISO PMID:10401760
- ENTPD1 (ectonucleoside triphosphate diphosphohydrolase 1): ISO PMID:10656876
- ERN1 (endoplasmic reticulum to nucleus signaling 1): treatment, ISO PMID:31828147
- EZH2 (enhancer of zeste 2 polycomb repressive complex 2 subunit): treatment, ISO PMID:27784285
- FASLG (Fas ligand): ISO PMID:10357921
- FCGR2A (Fc gamma receptor IIa): treatment, IDA PMID:10762218
- FOXP3 (forkhead box P3): IEP PMID:17414718; ISO PMID:21199671 | treatment, ISO PMID:28457422
- GFER (growth factor, augmenter of liver regeneration): ISO PMID:22819311
- GOT2 (glutamic-oxaloacetic transaminase 2): treatment, ISO PMID:28596681
- GSTT1 (glutathione S-transferase theta 1): IAGP PMID:20348973
- HAVCR1 (hepatitis A virus cellular receptor 1): IEP PMID:23435265
- HAVCR2 (hepatitis A virus cellular receptor 2): IEP PMID:22172823; ISO PMID:24508263
- HLA-B (major histocompatibility complex, class I, B): treatment, IMP PMID:9233694
- HLA-DQB1 (major histocompatibility complex, class II, DQ beta 1): ISO PMID:1547813
- HSPD1 (heat shock protein family D (Hsp60) member 1): ISO PMID:23953577
- IFNG (interferon gamma): ISO PMID:22564629
- IKBKB (inhibitor of nuclear factor kappa B kinase subunit beta): ISO PMID:19249479 | treatment, ISO PMID:20500684
- IL10 (interleukin 10): treatment, IMP PMID:17275523; ISO PMID:22564629; ISO PMID:23870834
- IL13 (interleukin 13): ISO PMID:17532783 | treatment, IMP PMID:17902182; ISO PMID:17331844
- IL15 (interleukin 15): ISO PMID:17532783
- IL17A (interleukin 17A): ISO PMID:20651239; ISO PMID:21043049 | treatment, ISO PMID:23429965
- IL18 (interleukin 18): ISO PMID:21962809
- IL18BP (interleukin 18 binding protein): ISO PMID:21962809
- IL1B (interleukin 1 beta): IAGP PMID:22663993 | severity, IEP PMID:8094579
- IL1RN (interleukin 1 receptor antagonist): treatment, IDA PMID:9175817
- IL2 (interleukin 2): ISO PMID:18089405; ISO PMID:22564629 | treatment, ISO PMID:3291556
- IL21 (interleukin 21): IAGP PMID:23656167
- IL2RB (interleukin 2 receptor subunit beta): ameliorates, ISO PMID:9293878
- IL5 (interleukin 5): treatment, ISO PMID:11267027
- IL7 (interleukin 7): ISO PMID:17532783
- ITGA4 (integrin subunit alpha 4): treatment, ISO PMID:9721793
- KDR (kinase insert domain receptor): ISO PMID:22997228
- KIT (KIT proto-oncogene, receptor tyrosine kinase): ISO PMID:9862859
- KLRK1 (killer cell lectin like receptor K1): ISO PMID:20306467
- LGALS9 (galectin 9): ameliorates, ISO PMID:25218666
- LGALS9C (galectin 9C): ameliorates, ISO PMID:25218666
- LTA (lymphotoxin alpha): ISO PMID:8356596 | treatment, ISO PMID:2338821
- MMP3 (matrix metallopeptidase 3): IEP PMID:22845765
- MUC2 (mucin 2, oligomeric mucus/gel-forming): ISO PMID:12717211
- MUC4 (mucin 4, cell surface associated): ISO PMID:12717211
- MYC (MYC proto-oncogene, bHLH transcription factor): ISO PMID:22149555
- NFKBIA (NFKB inhibitor alpha): treatment, ISO PMID:19399405; ISO PMID:31828147
- NOS3 (nitric oxide synthase 3): treatment, ISO PMID:29218089
- NPPA (natriuretic peptide A): treatment, IDA PMID:23826817
- NR3C1 (nuclear receptor subfamily 3 group C member 1): IDA PMID:10959477
- PDCD1 (programmed cell death 1): ISO PMID:17198268; ISO PMID:17489865 | severity, IEP PMID:21518556
- PDGFD (platelet derived growth factor D): ISO PMID:19213942
- PDGFRB (platelet derived growth factor receptor beta): ISO PMID:10458478
- PIN1 (peptidylprolyl cis/trans isomerase, NIMA-interacting 1): ISO PMID:17311089
- PLAT (plasminogen activator, tissue type): susceptibility, IEP PMID:11423054
- PLAU (plasminogen activator, urokinase): IEP PMID:14531820
- PRRC2A (proline rich coiled-coil 2A): susceptibility, IAGP PMID:25111513
- PSMB9 (proteasome 20S subunit beta 9): severity, ISO PMID:22834313
- RAPGEF3 (Rap guanine nucleotide exchange factor 3): treatment, ISO PMID:18178058
- RELA (RELA proto-oncogene, NF-kB subunit): treatment, ISO PMID:31828147
- RELB (RELB proto-oncogene, NF-kB subunit): treatment, ISO PMID:23196258
- SELL (selectin L): IEP PMID:11095659
- SLC5A7 (solute carrier family 5 member 7): ISO PMID:19201987
- SPI1 (Spi-1 proto-oncogene): treatment, ISO PMID:24282365
- STAT4 (signal transducer and activator of transcription 4): IAGP PMID:21237270
- TBX21 (T-box transcription factor 21): treatment, ISO PMID:25218666
- TBXA2R (thromboxane A2 receptor): ISO PMID:7964472
- TLR2 (toll like receptor 2): IAGP PMID:20090572; IEP PMID:20628182; ISO PMID:20038715; 2 more
- TLR4 (toll like receptor 4): ISO PMID:20038715; ISO PMID:20642685
- TLR9 (toll like receptor 9): susceptibility, IAGP PMID:22251233
- TNF (tumor necrosis factor): IEP PMID:8094579; ISO PMID:2038191 | treatment, ISO PMID:2338821
- TNFRSF1B (TNF receptor superfamily member 1B): IEP PMID:19298452
- TPMT (thiopurine S-methyltransferase): IAGP PMID:24121523
- TPO (thyroid peroxidase): IDA PMID:19506389
- TRAF2 (TNF receptor associated factor 2): treatment, ISO PMID:31828147
- XDH (xanthine dehydrogenase): treatment, ISO PMID:24768926

Further genes annotated to more specific terms (30):
- ACO1 (aconitase 1)
- AGER (advanced glycosylation end-product specific receptor)
- ALB (albumin)
- C3 (complement C3)
- CCN2 (cellular communication network factor 2)
- CLU (clusterin)
- CS (citrate synthase)
- EPAS1 (endothelial PAS domain protein 1)
- F3 (coagulation factor III, tissue factor)
- F7 (coagulation factor VII)
- FTO (FTO alpha-ketoglutarate dependent dioxygenase)
- GATA2 (GATA binding protein 2)
- GLCCI1 (glucocorticoid induced 1)
- GPX3 (glutathione peroxidase 3)
- HMGB1 (high mobility group box 1)
- HNRNPK (heterogeneous nuclear ribonucleoprotein K)
- ICAM1 (intercellular adhesion molecule 1)
- KCNN4 (potassium calcium-activated channel subfamily N member 4)
- MMP7 (matrix metallopeptidase 7)
- MTOR (mechanistic target of rapamycin kinase)
- NPY (neuropeptide Y)
- PDGFA (platelet derived growth factor subunit A)
- PDGFB (platelet derived growth factor subunit B)
- PDGFRA (platelet derived growth factor receptor alpha)
- PF4 (platelet factor 4)
- PPARG (peroxisome proliferator activated receptor gamma)
- SELP (selectin P)
- SENP1 (SUMO specific peptidase 1)
- SERPINE1 (serpin family E member 1)
- VCAM1 (vascular cell adhesion molecule 1)

Disease: Transplant Rejection
A process in which a transplant recipient's immune system attacks the transplanted organ or tissue. The rejection can be hyperacute (occurring within a few minutes), acute (occurring within days to months), or chronic (occurring over many years).
Identifier: DOID:9004283
Parent terms: is a immune system disease
Child terms with annotated genes: Chronic Allograft Dysfunction (29); Corneal Graft Rejection (4); heart transplant rejection (1); Primary Graft Dysfunction (12)
